microRNA set: C12orf76
Species: Homo sapiens
Database: miEAA, NPInter mature

microRNAs (63):
hsa-miR-495-3p, hsa-miR-203a-3p, hsa-miR-181d-5p, hsa-miR-3065-3p, hsa-miR-548c-3p, hsa-miR-424-3p, hsa-miR-155-3p, hsa-miR-3148, hsa-miR-4310, hsa-miR-548d-3p, hsa-miR-548p, hsa-miR-935, hsa-miR-6838-5p, hsa-miR-548a-5p, hsa-miR-16-1-3p, hsa-miR-548l, hsa-miR-181b-5p, hsa-miR-218-2-3p, hsa-miR-514a-3p, hsa-miR-500a-3p, hsa-miR-19b-1-5p, hsa-miR-145-3p, hsa-miR-15b-3p, hsa-miR-2277-3p, hsa-miR-548b-3p,
hsa-miR-195-3p, hsa-miR-196b-3p, hsa-miR-224-3p, hsa-miR-29b-2-5p, hsa-miR-5195-3p, hsa-miR-107, hsa-miR-1178-3p, hsa-miR-524-3p, hsa-miR-548i, hsa-miR-3163, hsa-miR-1206, hsa-miR-520d-3p, hsa-miR-144-3p, hsa-miR-373-3p, hsa-miR-21-3p, hsa-miR-497-3p, hsa-miR-15a-3p, hsa-miR-3200-3p, hsa-miR-149-3p, hsa-miR-181a-3p, hsa-miR-522-3p, hsa-miR-4266, hsa-miR-19b-2-5p, hsa-miR-466, hsa-miR-646,
hsa-miR-103a-2-5p, hsa-miR-616-3p, hsa-miR-548j-5p, hsa-miR-3133, hsa-miR-548k, hsa-miR-548n, hsa-miR-19a-3p, hsa-miR-888-3p, hsa-miR-514b-3p, hsa-miR-4328, hsa-miR-765, hsa-miR-548u, hsa-miR-503-5p
